Organism: Homo sapiens
Source: ChEA3 tissue library, cervix
Content: genes co-expressed with the factor in samples of this tissue

Co-expressed genes (300):
DCAF15 CAPN15 REXO1 UBALD1 NDOR1 TBL3 RHOT2 NSMF BRAT1 AXIN1 DPP7 NCLN LIME1 DVL1 TMEM259 LRFN4 SPSB3 TRABD DUS3L CASKIN2 FASTK SSBP4 IFRD2 TNK1 ATG4D
HSF1 YDJC PKN3 RPUSD1 MLST8 TSPAN4 PNPLA2 MIIP RFNG AMH ZDHHC8 COMTD1 ZNF628 FSTL3 SLC25A39 ADAT3 ZC3H3 IRF2BP1 SHARPIN FSCN2 E4F1 LMF2 NT5C POLRMT RASSF7
PRR22 NPDC1 TEDC2 CLUH TMEM161A MAP3K10 SLC25A22 ABTB2 INPP5E SLC4A2 GRIN1 ADM5 AP5Z1 MRPL38 TIMM44 SLC2A4RG FLYWCH1 NR2F6 ASPNAT FBXL6 TELO2 WDR18 ABCD1 CLCN7 NAPRT
ABHD8 TRIP6 FAM53A PPP1R35 SACK1H CTU2 PIM3 CAPN10 MAP2K7 DUS1L EPOP GPS1 TRMT1 THOP1 SLC75A1 TAF1C HAGHL CACTIN RIN1 RP4-583P15.15 SLC25A10 HCFC1 HDAC10 RHBDL1 PIGQ
GLI4 PRR14 PAQR4 HGS REPIN1 PTGES2 CCDC154 METTL26 RAVER1 FBXW5 SNAPC4 FBXL19 NUBP2 TEPSIN STRA13 POLD1 EGFL7 FBXL15 CHTF18 SAPCD2 ICAM5 CDT1 HIC2 FAM222A UNC119
PCNX3 XAB2 DAZAP1 TMEM132A PAXX SF3A2 RNF126 PWWP2B NDUFA11 ADAMTSL5 KLHL17 TRIM47 ZNF213 KMT5C DHX30 GMEB2 CSNK1G2 LRRC45 ZGLP1 MAP1S WDR24 PPAN MCRIP2 HES4 DUSP8
CYBA GTPBP3 GCAT SCRIB GALK1 SLC52A2 CBX2 PGP TEAD4 DECR2 METRN TP53I13 MTA1 HYAL3 ACD SPPL2B PCSK4 FBRSL1 CEP131 PELP1 THEM6 CDC34 STK11IP GPR137 MNX1
NAA80 ERF DHX37 SMPD2 SIX5 PNKP SCRN2 PITPNM1 RNPEPL1 SCYL1 ZNF653 PTPN23 PPP1R16A ACADS MBD3 KIF26A TRAF4 GPT TRMT2A PTBP1 PLEKHH3 ABHD17A PYCR1 SLC2A8 CCDC61
DCXR CDC42EP1 SETD1A LENG9 PACSIN3 GIGYF1 SBF1 ADCK5 TRMT61A THAP7 NYAP1 RAC3 CBX4 WDR90 AGAP3 ANKRD9 ARRDC2 ANKRD13B MPND BGLAP SIRT7 SELENOO ST6GALNAC4 SLC16A3 SLC49A3
DOT1L SEMA3B MAPK7 TRIM28 PUSL1 DDX54 AMDHD2 APRT FBRS TPRA1 FAM174C DAGLA MIB2 BIN1 PUF60 PKDCC NLRX1 MYBBP1A AUP1 GATA2 OGFR FZD9 PDE6G N4BP3 STRN4
SIPA1 NPRL3 FCSK DOHH PKMYT1 H1-10 ZBTB7B BBC3 NACC1 GAS2L1 SACK1G RAB40C LDHD SLC33A2 MED25 KREMEN2 CBARP PPP1R12C F12 TMUB1 RARA SLC10A3 DMPK TRPM2 BEGAIN
RNF44 CYP2D8P TTLL12 TJAP1 GUK1 ZGPAT MAPK12 SAP25 NME3 RP4-583P15.14 SGSM3 IRS2 CORO1B RHPN1 C1QTNF12 ZNF282 AJM1 NOC4L LZTS2 ZFPM1 SLC19A1 DENND4B SSC4D TYK2 CLIC3

Transcription factor: ZNF598 (zinc finger protein 598, E3 ubiquitin ligase)
